GO0034641 cellular nitrogen compound metabolic process
Homo sapiens, miEAA, miRWalk GO mature

microRNAs (128):
- hsa-miR-342-5p
- hsa-miR-32-5p
- hsa-miR-503-5p
- hsa-miR-23b-3p
- hsa-miR-484
- hsa-miR-106b-3p
- hsa-miR-107
- hsa-miR-1226-3p
- hsa-miR-1301-3p
- hsa-miR-10a-5p
- hsa-miR-100-5p
- hsa-miR-1303
- hsa-miR-196a-5p
- hsa-miR-122-5p
- hsa-miR-106a-5p
- hsa-miR-935
- hsa-miR-30b-5p
- hsa-miR-16-5p
- hsa-miR-762
- hsa-miR-23b-5p
- hsa-miR-320b
- hsa-miR-615-3p
- hsa-miR-193b-3p
- hsa-miR-185-3p
- hsa-miR-192-5p
- hsa-miR-20a-5p
- hsa-miR-7-1-3p
- hsa-miR-25-3p
- hsa-miR-92a-3p
- hsa-miR-342-3p
- hsa-miR-219a-5p
- hsa-let-7d-5p
- hsa-miR-375-3p
- hsa-miR-106b-5p
- hsa-miR-92b-3p
- hsa-miR-652-3p
- hsa-miR-99a-5p
- hsa-miR-760
- hsa-miR-504-5p
- hsa-miR-130b-3p
- hsa-let-7a-5p
- hsa-miR-320a-3p
- hsa-miR-10b-5p
- hsa-let-7e-5p
- hsa-miR-1229-3p
- hsa-miR-1909-5p
- hsa-miR-124-3p
- hsa-miR-99b-5p
- hsa-miR-497-5p
- hsa-miR-421
- hsa-let-7b-5p
- hsa-miR-335-5p
- hsa-miR-320e
- hsa-miR-215-5p
- hsa-miR-191-5p
- hsa-miR-93-5p
- hsa-miR-24-3p
- hsa-miR-1236-3p
- hsa-miR-26a-5p
- hsa-miR-103a-3p
- hsa-miR-1-3p
- hsa-miR-361-5p
- hsa-miR-125a-3p
- hsa-miR-29c-3p
- hsa-miR-17-5p
- hsa-miR-221-3p
- hsa-miR-151a-3p
- hsa-miR-15b-5p
- hsa-miR-331-3p
- hsa-miR-23a-3p
- hsa-miR-296-3p
- hsa-miR-17-3p
- hsa-miR-26b-5p
- hsa-miR-183-5p
- hsa-miR-125a-5p
- hsa-let-7f-5p
- hsa-miR-340-5p
- hsa-miR-7-5p
- hsa-miR-185-5p
- hsa-miR-744-5p
- hsa-miR-1260b
- hsa-miR-378a-3p
- hsa-miR-324-5p
- hsa-miR-92b-5p
- hsa-miR-488-3p
- hsa-miR-1180-3p
- hsa-miR-21-5p
- hsa-miR-326
- hsa-miR-30a-5p
- hsa-miR-937-3p
- hsa-miR-548b-3p
- hsa-miR-877-3p
- hsa-miR-30e-5p
- hsa-miR-132-3p
- hsa-miR-423-3p
- hsa-miR-222-3p
- hsa-miR-149-5p
- hsa-miR-93-3p
- hsa-miR-9-5p
- hsa-miR-128-3p
- hsa-miR-98-5p
- hsa-miR-18a-5p
- hsa-miR-186-5p
- hsa-miR-19b-3p
- hsa-miR-34a-5p
- hsa-miR-142-3p
- hsa-miR-425-5p
- hsa-miR-148a-3p
- hsa-miR-378a-5p
- hsa-let-7c-5p
- hsa-miR-214-3p
- hsa-miR-155-5p
- hsa-miR-423-5p
- hsa-miR-346
- hsa-let-7d
- hsa-miR-940
- hsa-miR-29a-3p
- hsa-miR-125b-5p
- hsa-miR-15a-5p
- hsa-miR-324-3p
- hsa-miR-455-3p
- hsa-miR-196b-5p
- hsa-miR-30d-5p
- hsa-miR-18a-3p
- hsa-miR-27a-3p
- hsa-miR-200a-3p
- hsa-miR-769-5p
- hsa-miR-877-5p
